Organism: Dictyostelium discoideum
Source: Gene Ontology annotations
Aspect: biological process
Evidence codes: IBA biological aspect of ancestor; IEA electronic annotation; ISS sequence or structural similarity

Genes annotated directly (5):
- eIF3s9 (RNA recognition motif-containing protein RRM): involved in, ISS
- eIF4g: acts upstream of or within, ISS
- eIF3s12: involved in, IEA
- eIF5b: involved in, ISS
- ifkA (GCN2 subfamily protein kinase): acts upstream of or within, ISS PMID:12697064

Genes annotated directly: involved in, IBA (5):
DDB_G0268642 DDB_G0269628 DDB_G0283301 DDB_G0287757 DDB_G0295843

Further genes annotated to more specific terms (7):
DDB_G0279309, DDB_G0279487, DDB_G0283065, DDB_G0284475, febA, ifkB, ifkC

GO term: regulation of translational initiation
Any process that modulates the frequency, rate or extent of translational initiation.
Identifier: GO:0006446
Parent terms: is a regulation of translation
Regulates: regulates translational initiation
Child terms with annotated genes: regulation of translational initiation in response to stress (2); negative regulation of translational initiation (7); positive regulation of translational initiation (1); regulation of cytoplasmic translational initiation (2)
